Disease: Benign neurologic neoplasms
Species: Homo sapiens
Database: DisGeNET, all sources
UMLS: C0497550
Class: Neoplastic Process

Score below 0.1, mostly text-mined (29):
AKT1, BAK1, CCND1, CDKN2A, CCR7, COX8A, CSE1L, CTNNB1, CTNND1, DUSP6, ESR2, MECOM, F3, F9, FAP, FOLH1, HLA-DRB1, CXCL8, MDM2, PCNA, TAS2R38, PTCH1, PTEN, RET, TP53,
CCDC6, BCAR1, TMX2-CTNND1, H3P10
